# KMRC1 KIDNEY

Organism: Homo sapiens
Source: Enrichr library Cancer Cell Line Encyclopedia
Set type: genes highly expressed in a cancer cell line relative to other lines
Resource: https://portals.broadinstitute.org/ccle/home

Genes (76):
CA12, SLC15A4, EGOT, SLC2A13, ENPEP, LOC100506498, TNF, TM4SF18, LOC100131366, FIBCD1, FCAMR, FPR1, ADGRE1, LOC285456, PORCN, CCDC89, MACROD2, DKFZP434J0226, FABP6, UBA6, GGTLC1, SERPINA6, IL6, IGFN1, APOL1,
LINC01588, TNFAIP6, DAW1, C1QL1, KRTAP7-1, LOC100506247, C3AR1, DCAF12L1, VEPH1, SCGB1C1, LOC100126784, CD209, LOC100507560, ANGPTL4, OLAH, JCAD, P4HA3, KCNK3, CYP3A43, CXCL5, MAMDC2, LMO1, FLG, LOC283914, MTHFD2L,
C6orf58, CSF2, DEPP1, PDE10A, CP, LOC100506606, KRABD1, GAL3ST1, MDGA2, WSCD1, C1QTNF1, LOC100292680, SLC66A1LP, CLEC4E, NTN1, MEOX2, LOC100505562, IL4I1, LOC283050, LOC100507039, LRRN4, TTC29, ZNF280A, PSORS1C3, RAB42,
TRIM55
